FOXQ1 (Homo sapiens): relations recorded in MSigDB transcription factor motif sets

FOXQ1 controls expression of AMDHD2; ANGPTL1; ANKRD28; AP1G2; ARFGEF1; ARHGEF17; ARHGEF2; ARL4C; ARRDC1-AS1; ASB7; ASPA; ATOH1; ATP1B4; ATP2A2; ATXN7L2; BCL11A; BCL11B; BDH1; BRIP1; BRMS1L; BUB3; C1QTNF3; C1QTNF6; C7orf33; CACNA1D.
FOXQ1 controls expression of CAPN3; CASK; CCDC117; CD2BP2; CHD1; CILK1; CIMAP1C; CITED2; CLDN8; CLIP2; CLN5; CNBP; CPNE1; CREB5; CRH; CSNK1G3; CSRNP3; CYP26B1; DMD; DNAJB12; DNAJC5B; DOCK1; DOCK3; DPYSL2; DTNA.
FOXQ1 controls expression of DUSP1; EFEMP1; EFNA5; EGR2; EIF4EBP2; ELAVL2; ELF1; EMX2; ENPEP; ERRFI1; ESM1; ETV5; EZH1; FAM81B; FCHSD2; FEZF2; FGF9; FOXB1; FOXD3; FOXP2; FST; FSTL1; GOLGA1; GPX1; GRB7.
FOXQ1 controls expression of GRIK2; GRIK3; GTF2A1; HESX1; HHEX; HHIP; HMCN1; HOXA10; HOXA11; HOXB4; HOXB8; HOXC4; HOXC6; HR; HSD11B1; HTR1B; IBSP; IMPDH2; ING3; INHBA; IP6K2; IRS4; ISG20; ITGB3BP; KCNIP4.
FOXQ1 controls expression of KCNQ5; KCTD12; KLF12; KRTAP17-1; KRTAP5-5; KTN1; LAG3; LAMC1; LCP2; LGI1; LHX9; LINC00173; LINC00474; LINC03122; LINS1; LMO4; MAPK10; MAPK3; MCC; MORC1; MRPS18B; MSI2; MSL3; MSMB; MST1.
FOXQ1 controls expression of MYL1; NCAM1; NCDN; NEDD4; NEO1; NEUROD4; NFIB; NIN; NIPBL; NLGN3; NPM3; NR4A1; NRP1; NSD3; NSG2; NTF3; NTN1; OMD; OPA3; OTP; OTX1; OTX2; PCDH7; PDZRN4; PFDN6.
FOXQ1 controls expression of PHEX; PHF21A; PHF8; PIK3C2A; PIM1; PITX2; PLPPR2; PMCH; POU2AF1; POU3F4; PPM1D; PPP1CB; PPP1R10; PPP2R2B; PPP2R3A; PRDM1; PRKAG1; PROX1; PRR34; PRRC2C; PTGR3; PURA; RAB9A; RABL6; RAD21.
FOXQ1 controls expression of RASSF2; RBFOX1; RFTN2; RNF17; RPS6KB1; RREB1; RTL9; RTRAF; RUNX1T1; SALL3; SATB2; SBF2; SCG3; SCN4B; SECISBP2; SEMA6D; SERTAD4; SHANK2; SLC10A7; SLC12A5; SLC16A6; SLC38A2; SLC39A8; SLC6A14; SLIT3.
FOXQ1 controls expression of SLITRK6; SLU7; SMAD1; SNCAIP; SOX14; SOX2; SSBP3; STAG2; SUMO1; SUMO4; TACSTD2; TAF10; TAF5L; TAF8; TBX4; TIMM8A; TLK1; TMCC1; TMEM147; TMEM187; TMEM229B; TMEM47; TOB1; TOGARAM2; TRERF1.
FOXQ1 controls expression of TRIM8; TSHZ2; TSPYL2; TUG1; UBE2H; VAX1; VCPKMT; VIT; WBP2NL; WDR46; WNT2; ZBTB18; ZBTB37; ZFYVE1.